Organism: Mus musculus
Source: miEAA, NPInter mature

microRNAs (54):
- mmu-miR-105
- mmu-miR-106a-5p
- mmu-miR-106b-3p
- mmu-miR-154-3p
- mmu-miR-15a-3p
- mmu-miR-15b-3p
- mmu-miR-16-1-3p
- mmu-miR-17-3p
- mmu-miR-181a-5p
- mmu-miR-181b-5p
- mmu-miR-181c-5p
- mmu-miR-181d-5p
- mmu-miR-1907
- mmu-miR-195a-5p
- mmu-miR-195b
- mmu-miR-20a-3p
- mmu-miR-20b-3p
- mmu-miR-23a-3p
- mmu-miR-23b-3p
- mmu-miR-26a-5p
- mmu-miR-26b-3p
- mmu-miR-290a-3p
- mmu-miR-291a-3p
- mmu-miR-292a-3p
- mmu-miR-294-3p
- mmu-miR-295-3p
- mmu-miR-297a-3p
- mmu-miR-297b-3p
- mmu-miR-297c-3p
- mmu-miR-302a-3p
- mmu-miR-302b-3p
- mmu-miR-302d-3p
- mmu-miR-30a-3p
- mmu-miR-30e-3p
- mmu-miR-322-3p
- mmu-miR-335-3p
- mmu-miR-465a-3p
- mmu-miR-465b-3p
- mmu-miR-465c-3p
- mmu-miR-467a-3p
- mmu-miR-467b-3p
- mmu-miR-467d-3p
- mmu-miR-467e-3p
- mmu-miR-497a-5p
- mmu-miR-511-5p
- mmu-miR-543-3p
- mmu-miR-6342
- mmu-miR-6353
- mmu-miR-6419
- mmu-miR-669m-3p
- mmu-miR-673-3p
- mmu-miR-676-3p
- mmu-miR-710
- mmu-miR-93-3p

microRNA set: Tmem87b
